Organism: Rattus norvegicus
Source: Gene Ontology annotations
Aspect: biological process
Evidence codes: IBA biological aspect of ancestor; IEA electronic annotation; ISO sequence orthology; ISS sequence or structural similarity

Genes annotated directly (9):
- Bmp4 (bone morphogenetic protein 4): involved in, ISS; ISO
- Bmp7 (bone morphogenetic protein 7): involved in, IEA; ISO
- Chek1 (checkpoint kinase 1): involved in, ISS; ISO
- Fgfr2 (fibroblast growth factor receptor 2): acts upstream of or within, ISO
- Fgfr3 (fibroblast growth factor receptor 3): acts upstream of or within, ISO
- Mtbp (MDM2 binding protein): acts upstream of or within, ISO
- Nme6 (NME/NM23 nucleoside diphosphate kinase 6): involved in, IBA; ISO
- Tom1l1 (target of myb1 like 1 membrane trafficking protein): involved in, ISO
- Tom1l2 (target of myb1 like 2 membrane trafficking protein): involved in, IEA; ISO

Further genes annotated to more specific terms (26):
Haspin, Usp44, Bub1, Mad1l1, Birc5, Zfp207, Plk1, Bub1b, Klhl22, Zw10, Kntc1, Tpr, Rad21, Mad2l1, Trip13, Zwilch, Khdc3, Spdl1, Cenpe, Zwint, Ttk, Ik, Atm, Tex14, Apc,
Fbxo5

GO term: negative regulation of mitotic nuclear division
Any process that stops, prevents or reduces the rate or extent of mitosis. Mitosis is the division of the eukaryotic cell nucleus to produce two daughter nuclei that, usually, contain the identical chromosome complement to their mother.
Identifier: GO:0045839
Synonyms: down regulation of mitosis; down-regulation of mitosis; downregulation of mitosis; negative regulation of mitosis
Parent terms: is a regulation of mitotic nuclear division; is a negative regulation of cell cycle process; is a negative regulation of mitotic cell cycle; is a negative regulation of nuclear division
Regulates: negatively regulates mitotic nuclear division
Child terms with annotated genes: negative regulation of mitotic metaphase/anaphase transition (26)
